Organism: Macaca mulatta
Source: Gene Ontology annotations
Aspect: biological process
Evidence codes: IBA biological aspect of ancestor; IEA electronic annotation

Genes annotated directly (4):
- ABITRAM (actin binding transcription modulator): involved in, IBA; IEA
- CDC42 (cell division cycle 42): involved in, IBA; IEA
- GPM6A (glycoprotein M6A): involved in, IBA
- MYO10 (myosin X): involved in, IBA; IEA

Genes annotated directly: involved in, IEA (7):
ARF6 DAAM2 DMTN FMR1 GAP43 RAB17 TRPM2

Further genes annotated to more specific terms (17):
ARAP1, CCL21, DOCK11, DPYSL3, FNBP1L, FSCN1, MIEN1, MYO3A, MYO3B, NEURL1, NRP1, PALM, PIK3R1, PLPPR5, PRKCD, RALA, RHOQ

GO term: regulation of filopodium assembly
Any process that modulates the frequency, rate or extent of the assembly of a filopodium, a thin, stiff protrusion extended by the leading edge of a motile cell such as a crawling fibroblast or amoeba, or an axonal growth cone.
Identifier: GO:0051489
Synonyms: regulation of filopodia biosynthesis; regulation of filopodia formation; regulation of filopodium formation
Parent terms: is a regulation of plasma membrane bounded cell projection assembly
Regulates: regulates filopodium assembly
Child terms with annotated genes: negative regulation of filopodium assembly (1); positive regulation of filopodium assembly (17)
